Organism: Canis lupus familiaris
Source: Gene Ontology annotations
Aspect: cellular component
Evidence codes: IEA electronic annotation

Genes annotated directly: part of, IEA (9):
PSMC5, PSMD3, PSMD8, PSMD14, PSMD2, PSMC4, PSMD1, PSMD13, PSMD11

Further genes annotated to more specific terms (20):
PSMC3 PSMD9 PSMD7 A0A8I3P6M7 PSMD10 PSMD12 PSME2 PSMD4 PSMC2 SEM1 ADRM1 A0A8I3Q3D9 A0A8I3MRH1 LOC100687152 PSMC1 LOC119877792 PSME1 PSMD6 A0A8I3NL89 PSME3

GO term: proteasome accessory complex
A protein complex, that caps one or both ends of the proteasome core complex and regulates entry into, or exit from, the proteasome core complex.
Identifier: GO:0022624
Parent terms: is a protein-containing complex; part of proteasome complex; part of intracellular anatomical structure
Child terms with annotated genes: proteasome regulatory particle (25); proteasome activator complex (4)
